Organism: Mus musculus
Source: Enrichr library MGI Mammalian Phenotype 2017
Set type: genes associated with a phenotype

Genes (28):
Cep41, Rps7, Napa, Lemd2, Usp14, Tmem67, Patz1, Lynx1, En1, Vangl2, Rfx4, Luzp1, Cacna2d2, Galc, Tulp3, Otx2, Bbox1, Kif2a, Hoxa1, Gbx2, Ss18l1, Gli3, Smad1, Grid2, Pax3,
Smad9, Pou4f1, Apaf1

Gene list: MP:0000841 abnormal hindbrain morphology
